# NONHSAG053158

Organism: Homo sapiens
Source: miEAA, NPInter mature

microRNAs (1):
- hsa-miR-196b-3p
